Curated Gene Ontology annotations of one organism
Evidence codes: EXP inferred from experiment; IDA direct assay; ISS sequence or structural similarity

ferulate metabolic process (biological process, GO:0033494)
- fcs (Feruloyl-CoA synthase): involved in, IDA PMID:11152072

vanillin biosynthetic process (biological process, GO:0042189)
- fcs: involved in, IDA PMID:11152072

ATP binding (molecular function, GO:0005524)
- fcs: enables, ISS

O-succinylbenzoate synthase activity (molecular function, GO:0043748)
- Aaar (N-succinylamino acid racemase): enables, EXP PMID:14705949; enables, EXP PMID:24955846; enables, EXP PMID:10194342

trans-feruloyl-CoA synthase activity (molecular function, GO:0050563)
- fcs: enables, IDA PMID:11152072

Organism: Amycolatopsis sp.
